PMC2882184__F1
Homo sapiens, Harmonizome dataset PFOCR Pathway Figure Associations 2024

Pathway analysis using all altered genes and proteins (Pathway Figure Optical Character Recognition, )

Study: PMC2882184
Link: https://pfocr.wikipathways.org/figures/PMC2882184__F1.html
Set type: pathway
Association: protein-pathway associations extracted from figures in published literature
Measurement: association by literature curation

Genes (15):
BMI1, CTNNB1, EGFR, ESR1, HBB, HOXA10, ILK, IRF1, ITGB3, MSH6, RBBP4, RPL26, RPS16, STAT1, STAT6
